Organism: Mus musculus
Source: MSigDB 2026.2.Mm, Mammalian Phenotype Ontology

Members (7):
- Dsc1 (desmocollin 1)
- Hr (Hr, lysine demethylase and nuclear receptor corepressor)
- Polb (polymerase (DNA directed), beta)
- Porcn (porcupine O-acyltransferase)
- Ptch1 (patched 1)
- Rxra (retinoid X receptor alpha)
- Vdr (vitamin D (1,25-dihydroxyvitamin D3) receptor)

Gene set: MP_DERMAL_CYST
presence of one or more abnormal membranous sacs in the dermis
Exact source: MP:0001247
